# decreased DNA replication origin binding

Organism: Schizosaccharomyces pombe
Source: PomBase single-locus phenotype annotations

A molecular function phenotype in which occurrence of DNA binding at a replication origin by a gene product is decreased, when a gene or the bound DNA sequence is mutated. The affected gene product may be encoded by the mutated gene, or by a different gene.

Genes whose perturbation gives this phenotype (1):
- abp2 (ARS-binding protein Abp2): abp2-R331A (amino_acid_mutation, Not assayed or wild type, gel electrophoresis) PMID:9488484

Identifier: FYPO:0003739
Synonyms: decreased origin binding; reduced DNA replication origin binding
Parent terms: is a decreased DNA binding
